Eccentric visual fixation
Homo sapiens, Human Phenotype Ontology gene annotations

A uniocular condition in which there is fixation of an object by a point other than the fovea. This point adopts the principal visual direction. The degree of the eccentric fixation is defined by its distance from the fovea in degrees.

Identifier: HP:0025549
Synonyms: Eccentric fixation
Parent terms: is a Abnormal visual fixation

Genes with this phenotype in their diseases (10):
- OPN1LW (opsin 1, long wave sensitive): Blue cone monochromatism (ORPHA:16, frequent)
- CNGB3 (cyclic nucleotide gated channel subunit beta 3): Achromatopsia (ORPHA:49382, occasional)
- PDE6C (phosphodiesterase 6C): Achromatopsia (ORPHA:49382, occasional)
- OFD1 (OFD1 centriole and centriolar satellite protein): retinitis pigmentosa 23 (OMIM:300424, 1/2)
- OPN1MW (opsin 1, medium wave sensitive): Blue cone monochromatism (ORPHA:16, frequent)
- CNGA3 (cyclic nucleotide gated channel subunit alpha 3): Achromatopsia (ORPHA:49382, occasional)
- ATF6 (activating transcription factor 6): Achromatopsia (ORPHA:49382, occasional)
- PDE6H (phosphodiesterase 6H): Achromatopsia (ORPHA:49382, occasional)
- GNAT2 (G protein subunit alpha transducin 2): Achromatopsia (ORPHA:49382, occasional)
- RPGR (retinitis pigmentosa GTPase regulator): Achromatopsia (ORPHA:49382, occasional)
